# primidone

Organism: Homo sapiens
Source: DSigDB
Evidence: approved drug, PubChem bioassay activity

Targets (29):
- AR (androgen receptor): Potency 17.7828 uM
- DRD2 (dopamine receptor D2)
- GABRA1 (gamma-aminobutyric acid type A receptor subunit alpha1)
- GABRA2 (gamma-aminobutyric acid type A receptor subunit alpha2)
- GABRA3 (gamma-aminobutyric acid type A receptor subunit alpha3)
- GABRA4 (gamma-aminobutyric acid type A receptor subunit alpha4)
- GABRA5 (gamma-aminobutyric acid type A receptor subunit alpha5)
- GABRA6 (gamma-aminobutyric acid type A receptor subunit alpha6)
- GABRB1 (gamma-aminobutyric acid type A receptor subunit beta1)
- GABRB2 (gamma-aminobutyric acid type A receptor subunit beta2)
- GABRB3 (gamma-aminobutyric acid type A receptor subunit beta3)
- GABRD (gamma-aminobutyric acid type A receptor subunit delta)
- GABRE (gamma-aminobutyric acid type A receptor subunit epsilon)
- GABRG1 (gamma-aminobutyric acid type A receptor subunit gamma1)
- GABRG2 (gamma-aminobutyric acid type A receptor subunit gamma2)
- GABRG3 (gamma-aminobutyric acid type A receptor subunit gamma3)
- GABRP (gamma-aminobutyric acid type A receptor subunit pi)
- GABRQ (gamma-aminobutyric acid type A receptor subunit theta)
- HTT (huntingtin)
- SCN10A (sodium voltage-gated channel alpha subunit 10)
- SCN11A (sodium voltage-gated channel alpha subunit 11)
- SCN1A (sodium voltage-gated channel alpha subunit 1)
- SCN2A (sodium voltage-gated channel alpha subunit 2)
- SCN3A (sodium voltage-gated channel alpha subunit 3)
- SCN4A (sodium voltage-gated channel alpha subunit 4)
- SCN5A (sodium voltage-gated channel alpha subunit 5)
- SCN7A (sodium voltage-gated channel alpha subunit 7)
- SCN8A (sodium voltage-gated channel alpha subunit 8)
- SCN9A (sodium voltage-gated channel alpha subunit 9)
